Thbs1
Mus musculus, miEAA, NPInter mature

microRNAs (13):
- mmu-miR-1905
- mmu-miR-1a-3p
- mmu-miR-98-5p
- mmu-miR-377-3p
- mmu-miR-692
- mmu-miR-450a-2-3p
- mmu-miR-7a-1-3p
- mmu-miR-541-5p
- mmu-miR-568
- mmu-miR-202-3p
- mmu-miR-1892
- mmu-miR-201-5p
- mmu-miR-1961
